Organism: Mus musculus
Source: miEAA, GO Annotations indirect mature

microRNAs (8):
mmu-miR-140-5p, mmu-miR-149-5p, mmu-miR-297a-5p, mmu-miR-3067-5p, mmu-miR-34a-5p, mmu-miR-365-3p, mmu-miR-590-3p, mmu-miR-876-3p

microRNA set: very-low-density lipoprotein particle binding (GO:0034189)
